Organism: Mus musculus
Source: Mouse Genome Informatics, Mammalian Phenotype annotations of single-gene genotypes

Genes whose perturbation gives this phenotype (12):
- Ad (adult obesity and diabetes): Ad/Ad PMID:420754
- Bbs4 (Bardet-Biedl syndrome 4): Bbs4<Gt1Nk>/Bbs4<Gt1Nk> PMID:16794820
- Clec2h (C-type lectin domain family 2, member h): Clec2h<tm1.1Apma>/Clec2h<tm1.1Apma> PMID:35318366
- Csf2 (colony stimulating factor 2 (granulocyte-macrophage)): Csf2<tm1Mlg>/Csf2<tm1Mlg> PMID:16276414
- Cyp19a1 (cytochrome P450, family 19, subfamily a, polypeptide 1): Cyp19a1<tm1Sih>/Cyp19a1<tm1Sih> PMID:25447050
- Cyp4x1 (cytochrome P450, family 4, subfamily x, polypeptide 1): Cyp4x1<tm1.1Beld>/Cyp4x1<tm1.1Beld> PMID:29227996
- Lpo (lactoperoxidase): Lpo<em1Zlu>/Lpo<em1Zlu> PMID:34127712
- Pnliprp1 (pancreatic lipase related protein 1): Pnliprp1<tm1Smoc>/Pnliprp1<tm1Smoc> PMID:21115337
- Ppp1r3a (protein phosphatase 1, regulatory subunit 3A): Ppp1r3a<tm1Ptwc>/Ppp1r3a<tm1Ptwc> PMID:12606498
- Rai1 (retinoic acid induced 1): Rai1<tm1Jrl>/Rai1<+> PMID:20663924
- Terf2ip (telomeric repeat binding factor 2, interacting protein): Terf2ip<tm1.2Tdl>/Terf2ip<tm1.2Tdl> PMID:23791522
- Wrn (Werner syndrome RecQ like helicase): Wrn<tm1Led>/Wrn<tm1Led> PMID:16330174

Phenotype: increased abdominal adipose tissue amount
increase in amount of adipose tissue associated with internal organs
Identifier: MP:0020411
Parent terms: is a abnormal adipose tissue amount
